ZNF174 (zinc finger protein 174)
Homo sapiens, ChEA3, Enrichr query co-occurrence library

Content: the 300 genes that most often appear with the factor in gene lists submitted for enrichment analysis

Co-occurring genes (299):
EGR1 NCOA3 FANCA DDR2 LRIG1 SRCAP HOOK2 ZNF263 BHLHE40 ZSCAN32 PDPK1 POLR1B MRPS7 ZNF668 PRNP LCOR HHAT NEURL1 KCNMB3 FEM1C LDLR ZNF48 BTG2 PCDHGA5 FDFT1
ZNF646 GNPDA1 ZNF266 HIP1R ESR1 CELSR1 KNTC1 CORO1A CTSB SMAD3 MELTF ABCF2 PKN1 AGAP1 PASK POLR1G ZBTB4 ZNF75A CADPS2 ETS2 EHMT2 PLPPR3 MYC DNPEP GIN1
TPP1 ITPKB WFS1 GDF15 MAP4K4 ZNF292 CHEK2 SP110 TSC22D1 NR4A1 NIBAN1 NDUFS2 PDLIM5 ITPR1 PSMC5 ANKRD12 ZNF768 DLEC1 KLF10 RAB40C BRD2 PIGU BMAL1 VEGFA CAMTA1
TMEM201 THBS1 HIP1 BAG3 PLEKHG4 DPYSL2 AURKB LTBP1 PTPRS GBP3 ELL2 GATD3 POLR2D SLF2 R3HDM1 ZMYND8 PRKCSH MRPS12 KLF2 POLR3B DDIT4 LMNB1 IFI16 AHNAK INF2
EP300 ITM2C PPP1R15A JUN FZD9 CAMLG MRPL43 UBE2T HOOK1 CLIP1 MPHOSPH9 DNAJB1 COG3 CREM HPS6 COLEC11 MTERF4 TXNIP ID3 IRF2 NLRC5 SGK1 HEXIM1 ADCY9 RABEPK
ZNF443 PIEZO1 SYT2 MRTFA CACNA1A MEPCE PCDHB16 TNFAIP3 POLR2A ZFYVE16 FBXO34 LGALS3 TRIB1 ZNF331 ZNF32 CAMK1D SLC25A12 WWOX NSF FOS SEC14L3 TWNK NFKB2 CYP21A2 CCNT2
ATF3 PXDN PARD6A ANK3 ARID5B OSER1 KANSL1 ZNF875 GPNMB TNC ZFHX3 CDC25A LMO7 SALL2 ABCA3 SMIM29 IER3 CNNM2 KCNH2 TOR1AIP1 BAZ2B STK39 SIX5 RORA SIVA1
EDEM3 PMF1 BCKDK TSC22D3 SOAT2 CTDSP2 SPPL2B SERPINB8 ACVR1 CHD6 ISG15 CPEB2 IGF2BP3 TBC1D10B CRISPLD2 GTPBP4 SOX4 IFIT1 KDM4B ETV6 NR2C2 ZKSCAN2 MMP25 KCNH4 JUP
PGF KLF6 DUSP12 BLTP3A CBFA2T2 RGS2 EPRS1 CISD2 KIF1B GC TUB CD2BP2 FYN PATZ1 GALC RHOB CARMIL1 MCC FOSL1 CCAR2 IQCE MCL1 KLHL7 FUS PWWP2B
MPDU1 DMAC2L RREB1 NEDD4L SMARCA2 ZNF623 CXCR4 ZFP64 DHX8 MLF2 RELB CTU2 ATM ITGA2B DOP1B PIGZ ABCB1 FCGR2A PITPNC1 BCL7A GADD45B MRPL41 HMGN2 MXD1 KAT8
DHODH DLGAP5 DOCK8 TFAP4 ARHGAP42 VLDLR CDKN1A HUS1 SLC22A23 MAFB PSMA7 PSMB10 UBTF CAB39L HMOX2 NFKBIL1 SMAD7 FAM135A ASNSD1 KLF4 TMEM175 RIC3 ERI2 FBXL19 MAF
MED17 XK ACYP2 MRTFB LAMP3 IFT140 ZNF500 ZNF606 ZNF7 ZNF581 FBRSL1 NAB1 SLC27A2 NOCT NFIB INSIG1 ADD1 FOXM1 NFAT5 UBASH3B MYO5A SOCS2 CPEB4 SDC1
